Leukemia_Ueno09_30genes_MostDownRegulated1Day
Homo sapiens, GeneSigDB

Supplementary Table S2. Thirty genes showing the most down-regulation 1 day after PU.1 induction

Tissue: Leukemia
Study organism: Human
Platform: Illumina HumanWG 6 V1
Source paper: PMID 19749795, SuppTable21

Genes (23):
ACO1, CD28, CERK, E2F2, F2R, FAM220A, FASN, GLS, HOMER3, IGF1R, LINC00469, MLEC, MRPS2, MYRFL, NAP1L1, PIEZO2, PRKDC, REEP1, SLC35B4, SLC47A1, TCF3, TOX2, TTC3
